Organism: Homo sapiens
Source: ChEA3 tissue library, urinary
Content: genes co-expressed with the factor in samples of this tissue

Co-expressed genes (300):
ZNF271P, MATR3, RPL7L1, NUP43, ELP2, SMU1, DFFA, RBBP4, NOL9, ZNF620, LRRC58, MED28, BRCA1, SNRPD1, POLR2D, THAP5, QTRT2, METTL16, ESCO1, IFT56, ZSCAN12, GINS4, VMA21, DNAJC7, GATC,
XPO1, C17orf75, SRSF10, RPS6KB1, NKAPD1, RPP14, ARIH2, EXOSC2, MTPAP, SRSF4, KRT8P29, PLCXD1, UMPS, TRIM59, SF3B3, PRDX3P2, UTP6, BTBD10P2, LINC02210, ZNF714, RP11-58A11.2, ZKSCAN8P1, UTP11, RP11-449H3.1, CYRIB,
RBM23, CHRNA5, HIF1AN, NAA15, RP11-9E13.4, RPL7AP65, GMEB1, CENPK, WDR73, RP11-34P1.1, KIF18B, GPRASP3, EMC3-AS1, MTBP, DMC1, NUP42, CPSF2, HSCB, CATSPERD, ZC3H14, NCBP3, PTBP2, AMD1, BAG5, MPHOSPH9,
HEATR9, CEP97, METTL2B, RPL30P11, SSU72, UBE2V2, RP5-1136G2.1, SETDB2, GEMIN6, LMBR1, GP1BA, SNRNP48, VTI1BP4, ACVR2B, ITGA2B, LBHD1, TRAPPC2, GCNA, ZNF419, UBE2Q2P2, XXBAC-BCX105G6.12, HSPA8P3, NRDE2, DEPDC4, SLITRK5,
AC009967.3, TUBD1, TRAPPC8, NEK2, CASP2, MYL10, AC010287.1, TAS2R3, GTF2H2, THUMPD3, DDX17, GPN2, HMGB1P39, MTCO1P15, CEP19, AOC2, VHLL, ZNF17, SCO1, ZNF136, DDX52, MILR1, GNAI3, TEFM, ELAVL1,
ZNF445, ANKLE2, NOM1, MRPL40, MCM8, C2orf80, BTN2A3P, MDM4, ZNF639, NEK9, EXOSC6, AC108925.1, HNRNPA1P26, RNF138, TXLNA, DNM1P38, PEX26, AGBL3, ZNF766, RP11-606M12.1, COG8, NOTO, RP11-145A3.4, AC068044.1, AC005176.2,
ING5, TSNAX, NT5DC3, ZNF230, EARS2, RSPH10B2, GNG4, PLA2G2C, LRIG2, SUV39H2, PIH1D2, FANCD2OS, GATD1, BPIFB5P, RPRD1A, IPO9, PAXIP1, DCAF4L1, ITGB1BP2, HBS1L, DBF4B, CCDC117, SPACA7, RBM28, RPL15P4,
KHDC4, KIAA1958, PLD6, SLC35G6, DCAF16, TMPRSS7, FUT2BP, RP11-700F16.2, ATP8A2P2, HMGB3P21, SPRYD4, RPUSD3, ZBTB8A, TMEM170A, TSLIG1, TRIM73, MRPS23, ARHGAP42P5, FBXL20, AIRIM, SLC9A6, RUVBL1, MIS12, ZNF397, RPS20P22,
RP3-408N23.4, FBXO5, OPA3, FTLP10, RPL7AP2, ATP6V0A2, METTL2A, RP11-333E13.4, POMT2, WNT8B, DPPA2P2, RP11-266I3.1, AUNIP, ARMH2, MTCO3P29, RPL21P121, AC126544.4, RP11-648O15.1, ZNF557, ZSCAN2, BPNT1, STMND1, TMC1, PRR27, ZNF713,
RP11-1348G14.1, RABGGTB, WDR76, RP11-849F2.7, DNAJC14, SLC35B4, RP11-791G16.2, AP3S2, LY6G5B, ARPIN, CNOT10, TSPAN10, RP5-859M6.1, DUSP28, RP11-366I13.3, OTUD3, RP11-452G18.1, TSSK4, KRABD2, ART3, ZNRF3, C15orf40, LY6G5C, AP006285.1, AP006285.2,
SNX5, AL360294.1, TYW5, ZNF789, VN2R1P, AC074019.2, RP11-444E17.6, IZUMO1, EIF3EP2, ZNF7, SUDS3, GOLGA8UP, DDX39B, PNLIPP1, AC145141.1, SPC24, RP11-229P13.2, FCAR, PDILT, NDUFB4P8, SUPV3L1, SLC35E3, KLK10, C9orf85, AC010412.1,
AC022405.1, ARL5C, BTBD18, SMAD2, IAPP, ZNF431, MTX3, HARS1, RP11-111F16.2, NUP210L, YIPF4, ORAI2, G3BP1, NSRP1, NPAP1P3, ETF1P2, DFFB, RPS6P20, NBR2, ZNF101, ZNF90P3, CTBP2P2, PSPN, WDR12, SFXN1

Transcription factor: ZNF24 (zinc finger protein 24)
